Organism: Homo sapiens
Source: Enrichr library ARCHS4 Tissues
Set type: genes most highly and specifically expressed in a cell line or tissue across uniformly processed public RNA-seq samples
Resource: http://amp.pharm.mssm.edu/archs4

Genes (2316):
A2M, A4GALT, AADACL2, ABCA10, ABCA12, ABCA2, ABCA3, ABCA4, ABCA7, ABCC11, ABHD16B, ABHD17A, ABHD17AP1, ABL1, ABLIM3, ABTB2, ACACB, ACAP3, ACCS, ACE, ACKR1, ACKR3, ACOX2, ACP4, ACR,
ACSM1, ACSM5, ACTA2, ACTG2, ACTL10, ACTN4, ACVR1C, ACVRL1, ADAM12, ADAM15, ADAM33, ADAMTS1, ADAMTS10, ADAMTS12, ADAMTS13, ADAMTS15, ADAMTS18, ADAMTS2, ADAMTS5, ADAMTS7, ADAMTS8, ADAMTS9, ADAMTSL1, ADAMTSL2, ADAMTSL4,
ADAP2, ADAT3, ADCK5, ADCY3, ADCY4, ADCY5, ADCY6, ADGRA2, ADGRB1, ADGRB2, ADGRF5, ADGRF5P2, ADGRL1, ADGRL4, ADH1A, ADH1B, ADH1C, ADIPOQ, ADIRF, ADORA1, ADRA1B, ADRA1D, ADRA2A, ADRA2B, ADRA2C,
AEBP1, AFAP1L1, AFAP1L2, AGAP1, AGAP13P, AGAP3, AGFG2, AGGF1P3, AGPAT2, AGR2, AGR3, AGRN, AGTR1, AHDC1, AHNAK, AHNAK2, AIF1L, AIFM2, AJUBA, AKR1C2, ALB, ALDH1A3, ALDH1L1, ALDH3A1, ALDH3B2,
ALDH4A1, ALOX15B, ALPL, ALS2CL, ALX3, ALX4, AMDHD1, AMDHD2, AMH, AMOT, AMOTL2, ANAPC2, ANGPTL1, ANGPTL2, ANGPTL4, ANGPTL7, ANGPTL8, ANKK1, ANKRD13B, ANKRD20A11P, ANKRD20A17P, ANKRD30A, ANKRD30BP1, ANKRD53, ANKRD62P1,
ANKRD65, ANO1, ANO2, ANO8, ANO9, ANTXR1, ANXA8, ANXA8L1, ANXA9, AOC3, AOC4P, AOX1, AP1M2, AP5B1, APBB3, APCDD1, APCDD1L, APLN, APLNR, APOD, APOL3, AQP1, AQP5, AQP7P1, AQP7P2,
AQP7P4, ARAP3, ARC, ARFGAP1, ARHGAP20, ARHGAP23, ARHGAP31, ARHGAP33, ARHGAP36, ARHGAP39, ARHGAP40, ARHGAP8, ARHGEF10L, ARHGEF15, ARHGEF16, ARHGEF17, ARHGEF19, ARHGEF25, ARHGEF28, ARHGEF34P, ARHGEF35, ARHGEF37, ARHGEF38, ARHGEF40, ARHGEF5,
ARID5A, ARMC5, ARSH, ARVCF, ASAP3, ASB9P1, ASPG, ASPN, ASPNAT, ASS1, ASS1P2, ATF3, ATG2A, ATN1, ATOH8, ATP13A1, ATP13A2, ATP13A5, ATP2C2, ATP5MC1P3, ATP5PBP5, ATP6V0A4, ATP6V0CP1, ATP6V1B1, AVPR1A,
AVPR2, AXIN1, AZGP1, AZGP1P1, B3GNT3, B4GALNT3, B4GALNT4, B4GALT2, BACE2, BAHCC1, BAIAP2, BARX2, BBOX1, BBS5, BCAM, BCAR1, BCL3, BCL6B, BCL9L, BDKRB2, BEGAIN, BGN, BHLHE41, BHMT2, BICDL2,
BMP4, BMP6, BMS1P22, BMS1P3, BMX, BOC, BOK, BOP1, BPIFB2, BRAT1, BSNDP2, BSPRY, BTBD18, BTBD2, BTNL9, BUB1B-PAK6, C1orf116, C1QA, C1QB, C1QBPP2, C1QC, C1QL2, C1QTNF1, C1QTNF5, C1QTNF7,
C1R, C1RL, C1S, C2CD2, C2CD4B, C2CD4C, C2CD4D, C3, C4A, C4B, C4B_2, C6, CA12, CA3, CA4, CA8, CABLES1, CACFD1, CACHD1, CACNA1C, CACNA1H, CACNG4, CADM4, CALB2, CALHM2,
CALML3, CALML6, CAMSAP3, CAMTA2, CAPN11, CAPN13, CAPN15, CAPN6, CAPN8, CARD10, CASKIN1, CASKIN2, CASQ2, CASZ1, CAV1, CAV2, CAVIN1, CBLC, CBX7, CCDC102A, CCDC106, CCDC120, CCDC154, CCDC178, CCDC188,
CCDC3, CCDC74B, CCDC78, CCDC8, CCDC80, CCDC85A, CCDC9, CCL14, CCL19, CCL21, CCM2L, CCN1, CCN2, CCN5, CCND1, CCNO, CCNP, CD164L2, CD207, CD248, CD276, CD300LG, CD36, CD93, CDC42BPB,
CDC42BPG, CDC42EP1, CDC42EP2, CDC42EP4, CDC42EP5, CDC50B, CDCA4P4, CDH1, CDH23, CDH24, CDH3, CDH5, CDK18, CDR2L, CDSN, CEBPA, CELSR2, CENPB, CEP131, CEP170B, CEP295NL, CES1, CES3, CETP, CFB,
CFD, CGB7, CGN, CGNL1, CGREF1, CHAD, CHADL, CHDH, CHI3L1, CHPF, CHRD, CHRDL1, CHRM1, CHST1, CHST3, CHTF18, CIC, CICP13, CICP14, CICP16, CICP18, CICP3, CIDEA, CIDEC, CILP,
CILP2, CIMAP1A, CIMAP1B, CIMAP1C, CISH, CITED1, CITED4, CKMT2, CLCA2, CLCN7, CLCNKA, CLDN1, CLDN19, CLDN23, CLDN3, CLDN4, CLDN5, CLDN7, CLDN8, CLEC14A, CLEC3B, CLEC4F, CLIC5, CLIC6, CLMP,
CLPSL1, CLSTN2, CLSTN3, CLUH, CLUHP6, CMYA5, CNKSR1, CNN1, CNNM3, CNOT12, CNTFR, CNTNAP3P2, COBL, COL11A2, COL12A1, COL14A1, COL15A1, COL16A1, COL17A1, COL18A1, COL1A1, COL1A2, COL25A1, COL27A1, COL3A1,
COL4A1, COL4A2, COL4A6, COL5A1, COL5A2, COL5A3, COL6A1, COL6A2, COL6A3, COL6A6, COL7A1, COL8A2, COL9A2, COL9A3, CORO6, COX4I2, COXFA4L2, CP, CPAMD8, CPHL1P, CPLX1, CPSF1, CPSF1P1, CPSF4L, CPT1B,
CPTP, CPXM1, CPXM2, CPZ, CRABP2, CRACDL, CRACR2B, CRAMP1, CRB2, CRHR1, CRIP2, CRTAC1, CRYAB, CRYGN, CSF1, CSF1R, CSN1S1, CSPG4, CSPG4P10, CSPG4P11, CSPG4P13, CSPG4P5, CSRP1, CT62, CTAGE4,
CTAGE6, CTAGE8, CTBP2P7, CTIF, CTSF, CTXN1, CUEDC1, CUL7, CUL9, CX3CL1, CXCL12, CXCL14, CXCL9, CYB561, CYGB, CYP1B1, CYP24A1, CYP26B1, CYP27A1, CYP2A6, CYP2A7, CYP2D6, CYP2D7, CYP2F2P, CYP2G1P,
CYP2T1P, CYP4B1, CYP4F22, CYP4F23P, CYP4F24P, CYP4F29P, CYP4F30P, CYP4X1, CYP4Z1, CYP4Z2P, CYP51A1P3, CYP7B1, CYS1, CYTH3, CYYR1, D2HGDH, DAAM2, DAB2IP, DACT2, DAGLA, DBNDD1, DCAF15, DCDC2B, DCHS1, DCN,
DCST2, DDI1, DDR1, DEFB132, DENND2B, DGAT1, DGAT2, DGCR2, DGKQ, DHH, DHX34, DHX58, DIO3, DIP2C, DIP2C-AS1, DLK2, DLL4, DLX3, DMPK, DMRT2, DMRT3, DMTN, DNAH1, DNHD1, DNM1P34,
DOC2B, DOCK1, DOCK6, DOK7, DPAGT1, DPT, DRC4, DRD2, DRD4, DSC2, DSG1, DSG2, DSP, DTNB, DTX1, DTX2P1, DUOXA1, DUS1L, DUSP4, DUSP8, DUSP8P1, DUSP8P5, DUSP9, DVL1, DYNC2I2,
DYRK1B, DYSF, E4F1, EBF1, EBF2, EBF3, EBF4, ECE1, ECEL1, ECHDC3, ECM2, ECSCR, EDN3, EDNRA, EEIG1, EFCC1, EFEMP1, EFEMP2, EFHD1, EFNA1, EFNB1, EFNB3, EFS, EGF, EGFL6,
EGFL7, EGFLAM, EGFR, EGR1, EGR2, EGR3, EHBP1L1, EHD2, EHF, EIF5AP3, ELAPOR1, ELF3, ELF5, ELFN1, ELMO3, ELN, ELOA3P, ELOBP4, ELOCP21, EME2, EMILIN1, EMILIN3, EML3, EMP1, EN1,
ENG, ENGASE, ENO1P3, ENPEP, ENTPD2, ENTPD8, ENTREP1, EPAS1, EPB41L1, EPB41L4B, EPHA2, EPHB3, EPHB4, EPHB6, EPHX1, EPN3, EPPK1, EPS8L1, EPS8L2, ERBB2, ERBB3, ERF, ERG, ESAM, ESPN,
ESPNL, ESR1, ESRP1, ESRP2, ESRRA, EVA1B, EVA1C, EVC, EVC2, EVI5L, EVPL, EXD3, EXOC3L1, EXOC3L2, EXTL1, EYA2, F7, F8, FA2H, FAAP100, FABP4, FAM110C, FAM156B, FAM167B, FAM171A1,
FAM186B, FAM193B, FAM20A, FAM20C, FAM222A, FAM229A, FAM43A, FAM53B, FAM90A11, FAR2P4, FASN, FAT1, FAT2, FAT4, FBF1, FBLN1, FBLN2, FBLN5, FBN3, FBRS, FBRSL1, FBXL14, FBXL19, FBXL22, FBXL6,
FBXL7, FBXL9P, FBXO2, FBXO32, FBXW4P1, FCGBP, FCN2, FCN3, FDCSP, FEM1AP1, FEM1AP2, FGD1, FGD5, FGF1, FGF10, FGFBP1, FGFR2, FGFRL1, FHIP1A, FHIP2B, FHL5, FHOD3, FIBIN, FIGNL2, FILIP1L,
FIZ1, FKBP10, FLNA, FLNB, FLNC, FLT4, FMO1, FMO2, FMO6P, FMOD, FNDC1, FNDC4, FOLR1, FOSB, FOSL1P1, FOSL2, FOXA1, FOXC1, FOXD4L4, FOXI1, FOXI2, FOXN1, FOXO3B, FOXO4, FOXO6,
FOXP4, FOXS1, FREM1, FRMD1, FRZB, FSCN2, FSTL3, FURIN, FXYD1, FXYD3, FZD1, FZD10, FZD4, FZD7, FZD8, FZD9, FZR1, G0S2, GAA, GABRE, GABRP, GALNT15, GALNT16, GALNT18, GAS1,
GAS2L1, GAS2L2, GAS6, GASK1A, GASK1B, GATA3, GDF10, GDPD5, GEM, GFRA1, GFRA3, GGT2P, GGT3P, GGT5, GGT7, GGTLC5P, GHDC, GIMAP6, GIMAP8, GIPC3, GJA4, GJA5, GJB3, GJB5, GJC2,
GJC3, GJD3, GLI3, GLI4, GLIS1, GLIS2, GLYAT, GLYATL1P4, GLYATL2, GMEB2, GNA11, GOLGA2P7, GPAM, GPAT2, GPC1, GPC3, GPD1, GPER1, GPIHBP1, GPR146, GPR153, GPR17, GPR34, GPR4, GPR78,
GPRC5B, GPRC5C, GPRIN2, GPSM1, GPX3, GRAMD2A, GRAMD4P8, GRB7, GRHL1, GRHL2, GRHL3, GRID1, GRID2IP, GRIFIN, GRIK3, GRP, GSC, GSN, GSTM5, GSTT2B, GYG2, HAPLN3, HAS3, HCG9P5, HDAC10,
HDAC11, HDAC5, HDAC7, HELZ2, HES4, HEY2, HEYL, HGH1, HIC1, HID1, HIP1R, HIVEP3, HMCN1, HMCN2, HMGCS2, HMGN2P15, HNRNPA1P68, HNRNPA1P76, HOXA2, HOXA3, HOXA4, HOXA6, HOXA7, HOXB3, HOXC10,
HOXC12, HOXC13, HOXC5, HOXC6, HOXC8, HOXC9, HOXD3, HOXD4, HOXD8, HOXD9, HPN, HPSE2, HPX, HR, HRCT1, HRNR, HS6ST1, HS6ST1P1, HSD11B2, HSD17B1P1, HSD3B7, HSF4, HSFX1, HSPA12A, HSPA12B,
HSPA1B, HSPA7, HSPB2, HSPB6, HSPB7, HSPB8, HSPG2, HTR1DP1, HTRA3, HYAL1, HYAL2, HYDIN2, IDUA, IFFO2, IFITM10, IFITM5, IFT140, IGF1, IGF2, IGFALS, IGFBP2, IGFBP3, IGFBP4, IGFBP5, IGFBP6,
IGFN1, IGHA1, IGHA2, IGHG1, IGHG2, IGHG3, IGHG4, IGHGP, IGHJ4, IGHJ5, IGHJ6, IGHM, IGHV1-18, IGHV1-2, IGHV1-69, IGHV1-69-2, IGHV3-11, IGHV3-15, IGHV3-20, IGHV3-21, IGHV3-23, IGHV3-30, IGHV3-33, IGHV3-48, IGHV3-7,
IGHV3-72, IGHV3-73, IGHV3-74, IGHV3OR16-9, IGHV4-39, IGHV4-59, IGHV4-61, IGHV5-51, IGKC, IGKJ4, IGKV1-33, IGKV1-39, IGKV1-5, IGKV2D-28, IGKV3-11, IGKV3-15, IGKV3-20, IGKV3D-7, IGKV4-1, IGLC1, IGLC2, IGLC3, IGLJ2, IGLJ3, IGLV2-11,
IGLV2-14, IGSF10, IGSF3, IGSF8, IGSF9, IKBKGP1, IL11RA, IL17B, IL17RC, IL17RD, IL17RE, IL17REL, IL20RA, IL22RA1, IL22RA2, IL33, IL34, IL36R, ILDR1, ILF2P1, IMPDH1P6, INF2, INHA, INHBB, INPP5J,
INPPL1, INSRR, INSYN2B, INTS1, IQCN, IQSEC2, IQSEC3, IRAG1, IRF2BP1, IRF6, IRF7, IRS1, IRS2, IRX1, IRX2, IRX3, IRX4, IRX5, IRX6, ISLR, ISM1, ITGA7, ITGA9, ITGB4, ITGB5,
ITGB6, ITGBL1, ITIH5, ITIH6, ITPKB, ITPKC, ITPR3, JAG1, JAG2, JCAD, JPH2, JUN, JUP, KANK3, KANK4, KAT2A, KAZALD1, KCNC3, KCNIP2, KCNIP3, KCNJ11, KCNJ8, KCNK15, KCNK5, KCNN4,
KCNQ1, KCNQ4, KCNS3, KCTD14, KDF1, KDR, KERA, KIAA0040, KIAA1217, KIAA1614, KIAA1671, KIAA1755, KIF12, KIF26A, KIF7, KIFC2, KIFC3, KIRREL1, KLC2, KLF14, KLF15, KLF16, KLF17P1, KLF2, KLF4,
KLHDC7A, KLHDC7B, KLHL13, KLHL17, KLHL22, KLHL25, KLHL29, KLHL31, KLK14, KLK3, KLK4, KLK5, KLK6, KLK7, KLK8, KLRG2, KMT2B, KRABD3, KRT14, KRT15, KRT16, KRT16P6, KRT17, KRT17P1, KRT17P2,
KRT17P3, KRT18, KRT18P15, KRT18P52, KRT19, KRT23, KRT32, KRT40, KRT5, KRT6A, KRT6B, KRT7, KRT8, KRT80, KRT81, KRT83, KRT86, KRT87P, KRT8P13, KRT8P15, KRT8P26, KRTAP21-1, KRTAP5-8, KRTAP5-9, LAD1,
LAMA2, LAMA3, LAMA4, LAMA5, LAMB2, LAMB3, LAMC2, LARGE2, LBP, LCAT, LCN10, LCN6, LDB1, LDHD, LDLRAD2, LDLRAD3, LENEP, LENG8, LEP, LETM1P2, LGALS12, LGALS3BP, LGI4, LGR6, LHB,
LHCGR, LHX6, LIFR, LIMS2, LINC00328-2P, LINGO1, LINGO4, LIPE, LLGL2, LMCD1, LMF1, LMF2, LMNA, LMNTD2, LMOD1, LMTK3, LMX1B, LOC102723475, LOXL1, LOXL4, LPL, LRFN3, LRFN4, LRIG1, LRIG3,
LRP1, LRP2, LRP3, LRP5, LRRC10B, LRRC14, LRRC15, LRRC26, LRRC32, LRRC45, LRRC4B, LRRC56, LRRC75B, LRRN2, LSR, LTBP2, LTBP4, LTF, LUM, LURAP1L, LVRN, LY6D, LYNX1, LYPD3, LYPD6,
LYPD6B, LYVE1, LZTR1, LZTS1, LZTS2, MAB21L1, MACROD1, MAFK, MAL2, MAMDC4, MAML2, MAOB, MAP1S, MAP3K10, MAP3K11, MAP3K6, MAPK11, MAPK15, MAPK8IP3, MARCKSL1P1, MARK2P8, MARVELD1, MAST2, MATN2, MATN4,
MBD6, MC1R, MCAM, MCF2L, MDFI, MED25, MEDAG, MEF2B, MEGF6, MEGF8, MEIS3P1, MEIS3P2, MELTF, MEOX1, MEOX2, METTL27, MEX3A, MEX3D, MFAP1P1, MFAP4, MFGE8, MGAM2, MGAT3, MGP, MIA,
MIB2, MICALL1, MICALL2, MID2, MINK1, MIR1199, MISP, MLF2, MLLT1, MLLT6, MLPH, MLXIPL, MMP14, MMP15, MMP17, MMP2, MMP20, MMP23A, MMP28, MMP7, MMRN2, MNMIP1, MOB3C, MOCS1, MOGAT2,
MOGS, MPZL2, MRAP, MRAS, MRC2, MRGPRE, MRGPRF, MRGPRX3, MROH1, MROH5, MROH6, MROH9, MRPL15P1, MRPL37P1, MS4A4E, MSLN, MST1, MST1P2, MST1R, MTA1, MTARC2, MTATP6P11, MTCL2, MTCO1P3, MTMR9LP,
MTSS2, MTUS1, MUC1, MUC15, MUC16, MUC20P1, MUC3A, MUC4, MUC5B, MUC6, MUC7, MUCL1, MXD4, MXRA5, MXRA5Y, MXRA8, MYBPC1, MYEOV, MYH1, MYH11, MYH13, MYH14, MYL9, MYLK, MYO15B,
MYO1C, MYO1D, MYO5B, MYO7A, MYOC, MYOF, MYRIP, MYZAP, MZF1, N4BP3, NACAD, NACC1, NAGLU, NANOGP5, NAV2, NBEAL2, NBEAP3, NBL1, NBPF4, NBPF6, NCKAP5, NCKAP5L, NCKIPSD, NCOR2, NDOR1,
NDRG2, NDST1, NDUFA3P2, NECAB3, NECAP1P2, NECTIN1, NECTIN2, NECTIN4, NES, NEURL1B, NEURL4, NFASC, NFATC1, NFATC4, NFIB, NFIC, NFIX, NGFR, NHERF2, NHSL3, NIBAN2, NID1, NID2, NINL, NKD2,
NKPD1, NLGN2, NLRX1, NNMT, NOD1, NOS1AP, NOS3, NOSTRIN, NOTCH1, NOTCH3, NOTCH4, NOXA1, NPDC1, NPEPL1, NPHP4, NPNT, NPR1, NPY1R, NPY2R, NPY4R, NPY5R, NR2F2, NR2F6, NR4A1, NRARP,
NRBP2, NRG2, NRIP2, NRTN, NTF4, NTN1, NTN3, NTN5, NTRK2, NUDT19P5, NUMA1, NUP210P3, NUTF2P6, NUTM2A, NUTM2B, NUTM2D, NUTM2G, NXPH3, NYAP1, NYNRIN, OBP2A, OBSCN, OBSL1, OGN, OLFM2,
OLFML1, OLFML2A, OLFML2B, OMD, OPLAH, OR13E1P, OR2A3P, OR2A7, OR2AO1P, OR2I1, OR2S1P, OR51E1, OR6L1P, OR6L2P, OR7E128P, OR7E13P, OR7E22P, OSBPL5, OSR1, OSR2, OVCH2, OVOL1, OVOL2, OXER1, OXGR1,
OXTR, P3H3, PACS2, PACSIN3, PADI2, PAK4, PALD1, PALM, PALM2AKAP2, PALMD, PAMR1, PARD3, PARD3B, PARP10, PARP4P3, PAX9, PC, PCBP4, PCDH1, PCDH12, PCDH19, PCDHA3, PCDHA6, PCDHB10, PCDHB12,
PCDHB3, PCDHB4, PCDHB5, PCDHB6, PCDHB7, PCDHB8, PCDHGA12, PCDHGA2, PCDHGA3, PCDHGA4, PCDHGA7, PCDHGA9, PCDHGB1, PCDHGB2, PCDHGB3, PCDHGB5, PCDHGB7, PCDHGB9P, PCGF2, PCK1, PCLO, PCNX3, PCOLCE, PCOLCE2, PCP2,
PCSK4, PCYT2, PDE2A, PDGFB, PDGFD, PDGFRB, PDGFRL, PDK4, PDLIM3, PDLIM4, PDPK2P, PDZD2, PDZK1IP1, PDZRN3, PEAR1, PELI3, PER1, PER3, PEX10, PEX5, PEX6, PFKFB1, PFKFB3, PFN1P3, PFN1P4,
PGAP3, PGF, PGGHG, PGLYRP2, PGM5, PGR, PHB1P6, PHETA1, PHETA2, PHKA1, PHKA1P1, PHLDA3, PHLDB1, PHRF1, PI15, PI16, PIEZO1, PIGQ, PIGR, PIGZ, PIK3C2G, PILRB, PIP, PIP5K1C, PITPNM2,
PITPNM3, PKD1, PKD1L1, PKD1P1, PKD1P5, PKD1P6, PKDCC, PKN3, PKP1, PKP3, PLA2G6, PLA2R1, PLAAT5, PLAC9, PLAT, PLCB3, PLCH2, PLCZ1, PLD2, PLEC, PLEKHA4, PLEKHA6, PLEKHA7, PLEKHF1, PLEKHG1,
PLEKHG3, PLEKHG4, PLEKHG4B, PLEKHG5, PLEKHG6, PLEKHH3, PLEKHN1, PLEKHS1, PLET1, PLIN1, PLIN4, PLPP7, PLSCR4, PLVAP, PLXNA1, PLXNA4, PLXNB1, PLXNB2, PLXNB3, PLXND1, PML, PNMA8B, PNPLA2, PNPLA7, PODN,
PODXL, PODXL2, POLR3DP1, POLRMT, POLRMTP1, POM121L14P, POM121L6P, POM121L9P, POSTN, POTEKP, POU2AF3, PPAN-P2RY11, PPARD, PPFIA3, PPL, PPP1R12B, PPP1R12C, PPP1R13B, PPP1R13L, PPP1R16A, PPP1R1A, PPP1R1B, PPP1R26, PPP1R26P1, PPP1R9B,
PRCD, PRDM11, PRELID1P3, PRELP, PRICKLE2, PRIMA1, PRLR, PROB1, PROKR1, PROM2, PROSER2, PRR12, PRR15L, PRR36, PRR5-ARHGAP8, PRRC2A, PRRG2, PRRT4, PRRX1, PRRX2, PRSS16, PRSS22, PRSS45P, PRSS46P, PRSS48,
PRSS50, PRSS8, PRX, PSKH1, PSMA2P1, PTCH2, PTCHD3, PTGDS, PTGER3, PTGES, PTH1R, PTHLH, PTK7, PTPN14, PTPN23, PTPRB, PTPRF, PTPRM, PTPRQ, PTPRS, PTPRT, PTPRU, PWWP2B, PXDC1, PYGB,
PYROXD2, RAB11FIP3, RAB11FIP5, RAB17, RAB25, RAB3IL1, RAB40C, RAB43, RAB7B, RAD17P1, RADIL, RAI1, RAI2, RALGDS, RAMP2, RAMP3, RAPGEF3, RAPGEF5, RARA, RARG, RARRES1, RARRES2, RASA4B, RASD1, RASD2,
RASGEF1C, RASIP1, RASL10A, RASL12, RASSF10, RAVER1, RBBP8NL, RBM17P2, RBM17P4, RBPMS, RCC2P4, RCN3, RECQL4, REEP6, REM1, RERG, RERGL, RET, RETSAT, REXO1, RFLNA, RFNG, RFX1, RGL2, RGL3,
RGMA, RGS11, RGS5, RHBDF1, RHOB, RHOD, RHOT1P1, RHOT1P2, RHOV, RHPN1, RIPK4, RIPOR1, RNASE1, RNASE10, RNASE7, RNF113B, RNF183, RNF186, RNF225, RNF39, RNPEPL1, ROBO4, ROPN1, ROPN1B, ROR2,
RORC, RPL17P17, RPL7L1P9, RPS6KA4, RPUSD1, RSPO1, RSPO3, RTEL1, RTEL1-TNFRSF6B, RTEL1P1, RTKN, RTN4RL1, RTN4RL2, RUSC2, RXRA, RYKP1, RYR1, S100A1, S100A16, SAA1, SAA2, SAA2-SAA4, SAA4, SACK1B, SACK1E,
SACK1F, SACK1H, SAMD10, SAP25, SAPCD2, SAPCD2P3, SASH1, SBF1, SBK3, SBNO2, SCAF1, SCARA3, SCARA5, SCARB1, SCARF2, SCGB1D2, SCGB2B3P, SCGB3A1, SCN4A, SCN4B, SCNN1A, SCNN1B, SCNN1D, SCRIB, SCUBE2,
SDC1, SDC3, SDK1, SEC14L2, SEC16B, SELE, SELENBP1, SELP, SEMA3B, SEMA3F, SEMA3G, SEMA4B, SEMA6C, SEPTIN5, SERINC2, SERPINA11, SERPINA3, SERPINA5, SERPINA6, SERPINB5, SERPINF1, SERPINF2, SERPING1, SERTAD4, SETD1A,
SETD1B, SF3A2, SFN, SFRP1, SFRP2, SFRP4, SGK2, SGSH, SGSM2, SH2B2, SH3BP4, SH3D19, SH3GL1P2, SH3GL1P3, SH3GLB2, SH3PXD2B, SH3RF2, SH3RF3, SH3TC1, SHANK2, SHANK3, SHB, SHC2, SHMT1P1, SHOX2,
SHROOM1, SHROOM2, SHROOM3, SIGLEC1, SIN3B, SIPA1L3, SIX5, SKI, SLC10A3, SLC10A6, SLC12A4, SLC12A7, SLC13A2, SLC15A3, SLC16A11, SLC16A14, SLC16A6P1, SLC16A8, SLC19A3, SLC1A7, SLC22A12, SLC22A20P, SLC22A23, SLC22A3, SLC24A3,
SLC25A10, SLC25A25, SLC25A29, SLC26A1, SLC26A10P, SLC26A7, SLC27A1, SLC27A3, SLC27A6, SLC28A3, SLC29A2, SLC2A3P2, SLC2A4RG, SLC33A2, SLC34A2, SLC35C1, SLC35E1P1, SLC38A10, SLC38A3, SLC38A9, SLC39A13, SLC44A4, SLC45A4, SLC49A3, SLC4A11,
SLC4A2, SLC4A3, SLC52A2, SLC52A3, SLC5A1, SLC5A4, SLC5A6, SLC6A10P, SLC6A14, SLC6A2, SLC6A8, SLC6A9, SLC7A10, SLC7A2, SLC7A4, SLC7A5P2, SLC9A1, SLC9A3, SLCO1B7, SLCO2A1, SLCO2B1, SLFNL1, SLIT3, SLITRK6, SLPI,
SMAD6, SMIM10L2A, SMIM10L2B, SMO, SMOC2, SMTN, SMYD1, SNAI2, SNAPC4, SNCG, SNED1, SNTA1, SNX18P12, SNX18P13, SNX18P2, SNX33, SNX8, SOCS3, SOD3, SORBS1, SORBS2, SORBS3, SOSTDC1, SOWAHB, SOX10,
SOX13, SOX17, SOX18, SOX7, SOX8, SP6, SPAG17, SPARCL1, SPATA18, SPATA2L, SPDEF, SPDYE10, SPDYE19P, SPEG, SPHK1, SPINK5, SPINT1, SPNS2, SPON2, SPPL2B, SPRED2, SPRN, SPRY1, SPRY4, SPSB1,
SPTBN2, SPTBN5, SRCAP, SRCIN1, SREBF1, SRF, SRMS, SRPX, SRPX2, SSC4D, SSC5D, SSH3, SSPN, SSPOP, ST14, ST6GALNAC2, ST6GALNAC4P1, STAB1, STAB2, STAC2, STARD13, STAT5A, STC1, STC2, STEAP3,
STPG3, STRCP1, STUM, SULF1, SULF2, SULT1C3, SUMO2P1, SUN2, SUSD2, SVEP1, SYBU, SYCP2, SYDE1, SYNM, SYNPO, SYNPO2, SYT12, SYT7, SYT8, TACR1, TACSTD2, TAF1C, TAF6L, TAGLN, TAMALIN,
TANC1, TAOK2, TAS1R1, TAS1R3, TAT, TBC1D16, TBC1D9, TBKBP1, TBX1, TBX15, TBX18, TBX2, TBX3, TBX5, TC2N, TCAF1P1, TCEA3, TCF15, TCF7L1, TCIRG1, TDRD10, TDRD5, TEAD2, TEAD3, TEAD4,
TEF, TEK, TELO2, TENT5B, TEPSIN, TESK1, TF, TFAP2A, TFAP2B, TFAP2C, TFCP2L1, TFDP3, TFE3, TFF1, TFF3, TGFB1I1, TGFB3, TGFBR3, TGIF2P1, THA1P, THBD, THBS2, THBS3, THBS4, THEM6,
THNSL2, THPO, THRSP, THSD1, THSD4, THSD7B, TICAM1, TIE1, TIGD5, TIMP3, TIMP4, TINAGL1, TJP3, TLE2, TLL1, TLN2, TM4SF1, TM4SF18, TMC4, TMCO4, TMED11P, TMEM100, TMEM121, TMEM125, TMEM129,
TMEM132A, TMEM132C, TMEM139, TMEM184A, TMEM184B, TMEM198, TMEM200C, TMEM201, TMEM204, TMEM255B, TMEM259, TMEM26, TMEM37, TMEM54, TMEM61, TMEM63A, TMEM63B, TMEM86B, TMEM94, TMPRSS13, TMPRSS2, TMPRSS3, TMPRSS5, TMPRSS6, TMPRSS9,
TMTC1, TNC, TNFAIP2, TNFRSF14, TNFSF12, TNFSF12-TNFSF13, TNK1, TNK2, TNMD, TNN, TNRC18, TNRC18P1, TNS1, TNS2, TNS4, TNXA, TNXB, TOM1L2, TP53AIP1, TP53I11, TP53I13, TP63, TP73, TPBG, TPPP,
TPRG1, TPRN, TPSAB1, TPSP2, TRABD2B, TRAF4, TRAPPC9, TRARG1, TRIL, TRIM17, TRIM29, TRIM3, TRIM47, TRIM56, TRIM8, TRMT61A, TRPM2, TRPS1, TRPV4, TRPV6, TSHR, TSHZ2, TSKU, TSNARE1, TSPAN11,
TSPAN15, TSPAN18, TSPAN4, TSPAN9, TSPOAP1, TSPYL6, TTC39A, TTC3P1, TTC6, TUBG1P, TUBGCP6, TUT1, TWIST1, TWIST2, TYMP, TYRO3P, UBALD1, UBD, UBE2CP2, UBE2CP3, UBTD1, ULK1, UNC5B, UNC5C, UNC93B1,
UPF1, UPK3BP1, URAHP, USP35, USP43, UTS2R, VANGL2, VASN, VAV2, VAX2, VCAM1, VEGFB, VEGFC, VEGFD, VGLL1, VIPR1, VIT, VPS37C, VSIG2, VSTM5, VTCN1, VWA1, VWA2, VWF, VWFP1,
WASH2P, WDR24, WDR81, WDR86, WDR90, WDTC1, WFDC2, WFIKKN1, WFS1, WHRN, WIF1, WIZ, WNK2, WNT11, WNT5B, WNT6, WNT7B, WNT9A, WWC1, XDH, XG, XPO6P1, XRCC3, YAP1, YBX1P4,
YBX2, ZBED10P, ZBTB12, ZBTB12BP, ZBTB16, ZBTB22, ZBTB4, ZBTB42, ZBTB45P1, ZBTB45P2, ZBTB46, ZBTB47, ZBTB7A, ZBTB7B, ZBTB7C, ZC3H12A, ZC3H3, ZC3H7B, ZCCHC24, ZDHHC1, ZDHHC8, ZFP41, ZFPM1, ZFYVE28, ZG16B,
ZMIZ2, ZMYND15, ZMYND19P1, ZNF142, ZNF205, ZNF219, ZNF282, ZNF316, ZNF319, ZNF324B, ZNF33BP1, ZNF358, ZNF366, ZNF423, ZNF446, ZNF467, ZNF469, ZNF503, ZNF512B, ZNF524, ZNF541, ZNF579, ZNF587P1, ZNF598, ZNF618,
ZNF628, ZNF646, ZNF648, ZNF703, ZNF704, ZNF750, ZNF768, ZNF777, ZNF784, ZNF787, ZNF837, ZNF853, ZNF862, ZNF865, ZNRF2P1, ZSWIM4

Set: BREAST (BULK TISSUE)
